Organism: Homo sapiens
Source: miEAA, miRPathDB GO Molecular function mature

microRNAs (1):
- hsa-miR-331-3p

microRNA set: oleoyl-[acyl-carrier-protein] hydrolase activity
